microRNA set: calcium-dependent phospholipid binding (GO:0005544)
Species: Rattus norvegicus
Database: miEAA, GO Annotations indirect mature

microRNAs (6):
rno-miR-1-3p rno-miR-135b-5p rno-miR-292-5p rno-miR-30a-5p rno-miR-30e-5p rno-miR-9a-5p
